Multiple system atrophy
Homo sapiens, Enrichr library Jensen DISEASES

Set type: genes associated with a disease
Resource: http://diseases.jensenlab.org/

Genes (29):
- PIK3CD (phosphatidylinositol-4,5-bisphosphate 3-kinase catalytic subunit delta)
- PPP1R1B (protein phosphatase 1 regulatory inhibitor subunit 1B)
- ABCA8 (ATP binding cassette subfamily A member 8)
- SNCG (synuclein gamma)
- TARDBP (TAR DNA binding protein)
- PCLAF (PCNA clamp associated factor)
- SNCB (synuclein beta)
- TPPP (tubulin polymerization promoting protein)
- SNCAIP (synuclein alpha interacting protein)
- PRKN (parkin RBR E3 ubiquitin protein ligase)
- LRRK2 (leucine rich repeat kinase 2)
- COQ2 (coenzyme Q2, polyprenyltransferase)
- C9orf72 (C9orf72-SMCR8 complex subunit)
- ATXN3 (ataxin 3)
- IDI2 (isopentenyl-diphosphate delta isomerase 2)
- HSA-MIR-450B-3P
- SLC6A3 (solute carrier family 6 member 3)
- MAPT (microtubule associated protein tau)
- MIR626 (microRNA 626)
- IQCK (IQ motif containing K)
- SLC38A7 (solute carrier family 38 member 7)
- ATG4C (autophagy related 4C cysteine peptidase)
- FBXO47 (F-box protein 47)
- ATP2B3 (ATPase plasma membrane Ca2+ transporting 3)
- LINC00320 (long independently transcribed non-coding RNA 320)
- TH (tyrosine hydroxylase)
- SMUG1 (single-strand-selective monofunctional uracil-DNA glycosylase 1)
- DBH (dopamine beta-hydroxylase)
- SNCA (synuclein alpha)
